Transcription factor: E430018J23Rik (zinc finger protein 764 like 1)
Species: Mus musculus
Database: DoRothEA, low-confidence levels D and E
Confidence scale: A (highest, curated) to E (lowest, predicted from motifs or co-expression)

Confidence E, positive mode of regulation (143):
Spata2, Scaf1, Slc25a38, Urgcp, Fbxo46, Ccar2, Mogs, Map3k11, Gdpgp1, Zfp672, Cnot11, Taok2, Pars2, 2310061I04Rik, Zfp764, Abt1, Tigd5, Zfp317, BC024978, Stk25, Brpf1, Surf6, BC017158, Acsf3, Med18,
Slc7a6os, Ncbp2as2, Repin1, Sh3bp5l, Fancf, Ccdc137, Sart3, Wdr24, Wdr33, Poldip3, Zfp768, Dda1, Thap7, Tbrg4, Gigyf1, Lypla2, Zfp282, Brd1, Ttc13, Cox19, Trim11, Prkab1, Bloc1s4, Gpn2, Maea,
1810009A15Rik, Hars2, Wiz, Arpc1a, Trappc4, Zcchc3, Psmg4, Dusp28, Atp13a1, Sirt7, Upf1, Brd2, Clk2, Zfp212, Zfp41, Vma12, Rpp14, Tut1, Pelp1, Elk1, Rpp38, Ddx51, Pomgnt1, Lemd2, Gatd1,
Rtkn, Ap5z1, Actr1b, Timm29, Med9, Zfp526, Fastk, Rpusd2, Tnk1, Zfp3, Bet1l, Tars2, Asb6, Zfp319, Ccdc97, Oxld1, Dhx30, Tepsin, Lonp1, Zfp142, Tbp, Zfp263, Abcf3, Ydjc, Dnaja3,
Dpf2, Mief1, Pmpca, Tnpo2, Wrap73, Polr2d, Pigo, 2310011J03Rik, Usp20, LTO1, Mthfsd, Bsdc1, Prr3, Mtg2, Zfp687, Toe1, Zc3h10, E4f1, Zfp830, Ncoa5, Mgat2, Cherp, Ccdc142, Edc4, Zfp574,
Mocs3, Nelfa, Zfp408, Zfp746, Zfp646, Men1, Naif1, Zbtb3, Cactin, Fbxl12, Kansl2, Slc35h1, Raver1, Cep89, Ttc38, Pycr2, Mapkapk5, Vps25
